# bicyclol

Organism: Homo sapiens
Source: Harmonizome dataset CTD Gene-Chemical Interactions
Set type: chemical
Association: gene-chemical associations by manual literature curation
Measurement: association by literature curation

Genes (9):
- MAPK3 (mitogen-activated protein kinase 3)
- TGFB1 (transforming growth factor beta 1)
- TNF (tumor necrosis factor)
- MAPK1 (mitogen-activated protein kinase 1)
- CYP2E1 (cytochrome P450 family 2 subfamily E member 1)
- GSTP1 (glutathione S-transferase pi 1)
- GPT (glutamic--pyruvic transaminase)
- CAT (catalase)
- NOS2 (nitric oxide synthase 2)

Link: http://ctdbase.org/detail.go?type=chem&acc=C477843
